Gene set: GOBP_POSITIVE_REGULATION_OF_HORMONE_METABOLIC_PROCESS
Species: Homo sapiens
Database: MSigDB 2026.2.Hs, GO biological process
Description: positive regulation of hormone metabolic process
Exact source: GO:0032352

Members (16):
NR5A2 RDH10 HPN GATA3 POMC SLCO1C1 HIF1A WNT4 ARNT ADM POR MC2R EGR1 PAX8 DAB2 BMP6
